# purine nucleoside transmembrane transporter activity

Organism: Mus musculus
Source: Gene Ontology annotations
Aspect: molecular function
Evidence codes: IBA biological aspect of ancestor; IDA direct assay; IEA electronic annotation; IGI genetic interaction; IMP mutant phenotype; ISO sequence orthology

Enables the transfer of a purine nucleoside, a purine base covalently bonded to a ribose or deoxyribose sugar, from one side of a membrane to the other.

Genes annotated directly (4):
- Slc28a2 (solute carrier family 28 (sodium-coupled nucleoside transporter), member 2): enables, IDA PMID:10721696; IBA; ISO
- Slc28a2b (solute carrier family 28 member 2b): enables, IBA; ISO
- Slc29a1 (solute carrier family 29 (nucleoside transporters), member 1): enables, IGI with Slc29a2 (occurs in plasma membrane; transports or maintains localization of adenosine) PMID:28069792; IMP (has input adenosine; occurs in striatum; has target start location external side of plasma membrane; has target end location cytoplasmic side of plasma membrane) PMID:28069792; IMP (occurs in plasma membrane; transports or maintains localization of adenosine) PMID:28069792; IMP (occurs in plasma membrane; transports or maintains localization of adenosine 5'-monophosphate(2-)) PMID:28746349; 2 more
- Slc29a2 (solute carrier family 29 (nucleoside transporters), member 2): enables, IGI with Slc29a1 (occurs in plasma membrane; transports or maintains localization of adenosine) PMID:28069792; IGI with Slc29a1 (has input adenosine; occurs in striatum; has target start location external side of plasma membrane; has target end location cytoplasmic side of plasma membrane) PMID:28069792; IEA; ISO

Further genes annotated to more specific terms (1):
- Slc25a26 (solute carrier family 25 (mitochondrial carrier, phosphate carrier), member 26)

Identifier: GO:0015211
Parent terms: is a nucleoside transmembrane transporter activity
Child terms with annotated genes: S-adenosyl-L-methionine:S-adenosyl-L-homocysteine antiporter activity (1)
